# STK36

Organism: Homo sapiens
Source: miEAA, miRTarBase mature

microRNAs (8):
hsa-miR-3941, hsa-miR-362-3p, hsa-miR-329-3p, hsa-miR-4789-5p, hsa-miR-8485, hsa-miR-4789-3p, hsa-miR-603, hsa-miR-124-3p
